BAZ2A (bromodomain adjacent to zinc finger domain 2A)
Homo sapiens, ChEA3 tissue library, liver

Content: genes co-expressed with the factor in samples of this tissue

Co-expressed genes (300):
PRRC2B, PRRC2A, MAML1, KMT2D, ZNF142, EP400, SETD5, SRCAP, POLR2A, EP300, SRRM2, EHMT1, SETD1B, ATXN2L, WNK1, CREBBP, ZNF609, TCF20, SNRNP200, SAMD4B, TRRAP, HCFC1, MECP2, SIPA1L3, DIDO1,
ARID1A, MED12, JADE2, ANKRD11, CCDC93, SUGP2, ILF3, BRD2, MTCL2, PRR12, ANKRD52, NCOA6, DROSHA, SETD1A, KDM2A, PTBP1, ACIN1, CHD3, GCN1, CNNM4, SPEN, LARP1, SOCS7, IGF1R, ADCY6,
ANKLE2, HNRNPUL1, NPLOC4, HUWE1, SUPT6H, SP1, SYNGAP1, PKD1P6, BCL9, CNOT3, KHSRP, HTT, RERE, U2AF2, PACS1, ZNF384, GPR107, ARHGAP39, KDM5C, GSE1, TNPO2, NACC1, TAF4, NUP214, PRPF8,
ZC3H4, FBXO41, SIN3B, HMGXB3, MACROH2A1, CHD8, CAD, DIP2A, HDAC7, YLPM1, SIN3A, ATXN1L, POM121, NCOR2, FOXK1, WASH5P, MAU2, POLE, SMG7, FAM193A, RABL6, SMCR8, SMARCA4, CIZ1, TSC1,
SMARCC2, NSD1, PROB1, UBA1, GTF3C1, CBFA2T2, POM121C, SMARCC1, SYMPK, GPATCH8, UBAP2L, RNF44, ARF3, ZNF740, ZSWIM4, MAST2, TET3, ADGRL1, CAMSAP1, KANSL1, RAI1, ATN1, TCERG1, CELSR3, PPP1R26,
FOXJ3, SON, HOXC6, SF1, NUP188, SPINDOC, TNRC18, SPTAN1, SBF1, ERC1, DNMT1, QRICH1, DLG5, DVL3, RNF213, CASC3, MED13L, GOLGA3, PI4KA, ANKHD1-EIF4EBP3, SF3A1, SAP130, GATAD2A, PPIP5K1, DOT1L,
SART3, PHF21B, NDOR1, ANKRD17, UPF1, NOTCH2, QSOX2, PLXNA3, DDX23, BRD4, PKD1P1, GTF2IRD1, MCM3AP, SAFB, ZNF592, KDM3B, MINK1, NLGN3, HECTD4, DDX42, CHD4, CDC42BPB, MYO9B, USP36, ZFHX2,
ZNF618, PROSER3, RALGAPB, ZBTB40, SEC16A, DDX11, GON4L, RCC2, TBC1D10B, TRIM28, LENG8, STK35, BCORL1, TCOF1, PKD1, DCAF7, MRTFB, FUS, DBF4B, MDC1, KATNIP, CSNK1D, TLE3, SLC38A1, MTA1,
FGD1, EIF4G1, DAZAP1, PCNX3, TRIO, PTPRS, INPPL1, TP53BP1, KPNB1, CDK16, MED22, NR2C2, ZNF496, ATXN2, CBX2, ZBED4, RABGAP1, ABL1, GBF1, UBN1, DYNC1H1, NONO, KANSL3, GATAD2B, CNOT1,
BRPF3, N4BP3, ZNF532, ARHGEF18, SFSWAP, POLR1A, AGAP1, HIF1AN, MARK2, SEC24C, PRRC2C, TULP3, ASXL2, CELSR2, HNRNPL, TEP1, CASZ1, PCNT, KMT2A, RAPGEF1, PLEKHG2, MYO19, ZBTB4, CHERP, NUMA1,
IRX5, RBM15B, UVSSA, ZNF445, ACACA, ADAR, KIAA1549, IGF2R, NBEAL2, FAM168B, HNRNPA2B1, ENAH, ELF4, UBR4, RPRD2, ITPR3, NPEPPS, CRAMP1, SLC41A1, ASH1L, PLXNA1, BLTP2, RAVER1, NSD2, RGP1,
INCENP, SCAF1, POGZ, ZFYVE26, INO80, CELSR1, HNRNPA0, INTS1, ZNF623, PTPRF, RAD21, EWSR1, TRAF3, TAOK2, YJEFN3, DIP2B, ZFC3H1, POLR3A, FOXK2, PASK, CYTH2, NSD3, MAP3K9, ZC3H7B, FBRS
